# map4k3

Organism: Homo sapiens
Source: Harmonizome dataset GeneRIF Biological Term Annotations
Set type: biological term
Association: gene-biological term associations from literature-supported statements describing functions of genes
Measurement: association by literature curation

mitogen-activated protein kinase kinase kinase kinase 3. This gene encodes a member of the mitogen-activated protein kinase kinase kinase kinase family. The encoded protein activates key effectors in cell signalling, among them c-Jun. Alternatively spliced transcripts encoding multiple isoforms have been observed for this gene. [provided by RefSeq, Jul 2012] (NCBI Entrez Gene Database, 8491)

Genes (8):
BAD BBC3 BCL2L11 ITGB3 MAP4K3 MIRLET7C MTOR STK25
